microRNA: mmu-miR-6991-5p
Species: Mus musculus
Database: DIANA-TarBase v9

Targets supported by HITS-CLIP (6):
- Arid5b (AT-rich interaction domain 5B)
- Dazap2 (DAZ associated protein 2)
- E2f7 (E2F transcription factor 7)
- Plk3 (polo like kinase 3)
- Terf1 (telomeric repeat binding factor 1)
- Txn1 (thioredoxin 1)
